Organism: Gallus gallus
Source: Gene Ontology annotations
Aspect: biological process
Evidence codes: IEA electronic annotation

Genes annotated directly (2):
- NEDD4 (NEDD4 E3 ubiquitin protein ligase): involved in, IEA
- TPR (translocated promoter region, nuclear basket protein): involved in, IEA

Further genes annotated to more specific terms (33):
SFN, CPSF6, PIK3R2, NRDE2, KHDRBS1, PTPN22, HYAL2, PRPF4B, BAG3, XPO4, GAS6, EP300, MLLT6, CDH1, ZPR1, ZIC1, HCLS1, CAMK1, PIK3R1, YWHAE, UBR5, IPO5, JUP, PRKD1, TRIM28,
RAN, RIOK2, ZC3H12A, ECT2, RBM22, RAPGEF3, TARDBP, HDAC3

GO term: positive regulation of nucleocytoplasmic transport
Any process that activates or increases the frequency, rate or extent of the directed movement of substances between the nucleus and the cytoplasm.
Identifier: GO:0046824
Synonyms: up regulation of nucleocytoplasmic transport; up-regulation of nucleocytoplasmic transport; upregulation of nucleocytoplasmic transport
Parent terms: is a positive regulation of intracellular transport; is a regulation of nucleocytoplasmic transport
Regulates: positively regulates nucleocytoplasmic transport
Child terms with annotated genes: positive regulation of protein import into nucleus (22); positive regulation of protein export from nucleus (10); positive regulation of RNA export from nucleus (3); positive regulation of ribosomal subunit export from nucleus (1)
